Gene set: mir637
Organism: Homo sapiens
Source: Harmonizome dataset GeneRIF Biological Term Annotations
Set type: biological term
Association: gene-biological term associations from literature-supported statements describing functions of genes
Measurement: association by literature curation
microRNA 637. microRNAs (miRNAs) are short (20-24 nt) non-coding RNAs that are involved in post-transcriptional regulation of gene expression in multicellular organisms by affecting both the stability and translation of mRNAs. miRNAs are transcribed by RNA polymerase II as part of capped and polyadenylated primary transcripts (pri-miRNAs) that can be either protein-coding or non-coding. The primary transcript is cleaved by the Drosha ribonuclease III enzyme to produce an approximately 70-nt stem-loop precursor miRNA (pre-miRNA), which is further cleaved by the cytoplasmic Dicer ribonuclease to generate the mature miRNA and antisense miRNA star (miRNA*) products. The mature miRNA is incorporated into a RNA-induced silencing complex (RISC), which recognizes target mRNAs through imperfect base pairing with the miRNA and most commonly results in translational inhibition or destabilization of the target mRNA. The RefSeq represents the predicted microRNA stem-loop. [provided by RefSeq, Sep 2009] (NCBI Entrez Gene Database, 693222)

Genes (3):
- MIR1228 (microRNA 1228)
- MIR637 (microRNA 637)
- SP7 (Sp7 transcription factor)
